Set: Cap-dependent Translation Initiation
Species: Homo sapiens
Database: Harmonizome dataset Reactome Pathways 2014
Link: http://www.reactome.org/PathwayBrowser/#/R-HSA-72737
Set type: pathway

Genes (112):
- EIF1AX (eukaryotic translation initiation factor 1A X-linked)
- EIF2B1 (eukaryotic translation initiation factor 2B subunit alpha)
- EIF2B2 (eukaryotic translation initiation factor 2B subunit beta)
- EIF2B3 (eukaryotic translation initiation factor 2B subunit gamma)
- EIF2B4 (eukaryotic translation initiation factor 2B subunit delta)
- EIF2B5 (eukaryotic translation initiation factor 2B subunit epsilon)
- EIF2S1 (eukaryotic translation initiation factor 2 subunit alpha)
- EIF2S2 (eukaryotic translation initiation factor 2 subunit beta)
- EIF2S3 (eukaryotic translation initiation factor 2 subunit gamma)
- EIF3A (eukaryotic translation initiation factor 3 subunit A)
- EIF3B (eukaryotic translation initiation factor 3 subunit B)
- EIF3C (eukaryotic translation initiation factor 3 subunit C)
- EIF3D (eukaryotic translation initiation factor 3 subunit D)
- EIF3E (eukaryotic translation initiation factor 3 subunit E)
- EIF3F (eukaryotic translation initiation factor 3 subunit F)
- EIF3G (eukaryotic translation initiation factor 3 subunit G)
- EIF3H (eukaryotic translation initiation factor 3 subunit H)
- EIF3I (eukaryotic translation initiation factor 3 subunit I)
- EIF3J (eukaryotic translation initiation factor 3 subunit J)
- EIF3K (eukaryotic translation initiation factor 3 subunit K)
- EIF4A1 (eukaryotic translation initiation factor 4A1)
- EIF4A2 (eukaryotic translation initiation factor 4A2)
- EIF4B (eukaryotic translation initiation factor 4B)
- EIF4E (eukaryotic translation initiation factor 4E)
- EIF4EBP1 (eukaryotic translation initiation factor 4E binding protein 1)
- EIF4G1 (eukaryotic translation initiation factor 4 gamma 1)
- EIF4H (eukaryotic translation initiation factor 4H)
- EIF5 (eukaryotic translation initiation factor 5)
- EIF5B (eukaryotic translation initiation factor 5B)
- FAU (FAU ubiquitin like and ribosomal protein S30 fusion)
- PABPC1 (poly(A) binding protein cytoplasmic 1)
- RPL10 (ribosomal protein L10)
- RPL10A (ribosomal protein L10a)
- RPL11 (ribosomal protein L11)
- RPL12 (ribosomal protein L12)
- RPL13 (ribosomal protein L13)
- RPL13A (ribosomal protein L13a)
- RPL14 (ribosomal protein L14)
- RPL15 (ribosomal protein L15)
- RPL17 (ribosomal protein L17)
- RPL18 (ribosomal protein L18)
- RPL18A (ribosomal protein L18a)
- RPL19 (ribosomal protein L19)
- RPL21 (ribosomal protein L21)
- RPL22 (ribosomal protein L22)
- RPL23 (ribosomal protein L23)
- RPL23A (ribosomal protein L23a)
- RPL24 (ribosomal protein L24)
- RPL26 (ribosomal protein L26)
- RPL26L1 (ribosomal protein L26 like 1)
- RPL27 (ribosomal protein L27)
- RPL27A (ribosomal protein L27a)
- RPL28 (ribosomal protein L28)
- RPL29 (ribosomal protein L29)
- RPL3 (ribosomal protein L3)
- RPL30 (ribosomal protein L30)
- RPL31 (ribosomal protein L31)
- RPL32 (ribosomal protein L32)
- RPL34 (ribosomal protein L34)
- RPL35 (ribosomal protein L35)
- RPL35A (ribosomal protein L35a)
- RPL36 (ribosomal protein L36)
- RPL36A (ribosomal protein L36a)
- RPL37 (ribosomal protein L37)
- RPL37A (ribosomal protein L37a)
- RPL38 (ribosomal protein L38)
- RPL39 (ribosomal protein L39)
- RPL3L (ribosomal protein L3 like)
- RPL4 (ribosomal protein L4)
- RPL41 (ribosomal protein L41)
- RPL5 (ribosomal protein L5)
- RPL6 (ribosomal protein L6)
- RPL7 (ribosomal protein L7)
- RPL7A (ribosomal protein L7a)
- RPL8 (ribosomal protein L8)
- RPL9 (ribosomal protein L9)
- RPLP0 (ribosomal protein lateral stalk subunit P0)
- RPLP1 (ribosomal protein lateral stalk subunit P1)
- RPLP2 (ribosomal protein lateral stalk subunit P2)
- RPS10 (ribosomal protein S10)
- RPS11 (ribosomal protein S11)
- RPS12 (ribosomal protein S12)
- RPS13 (ribosomal protein S13)
- RPS14 (ribosomal protein S14)
- RPS15 (ribosomal protein S15)
- RPS15A (ribosomal protein S15a)
- RPS16 (ribosomal protein S16)
- RPS17 (ribosomal protein S17)
- RPS18 (ribosomal protein S18)
- RPS19 (ribosomal protein S19)
- RPS2 (ribosomal protein S2)
- RPS20 (ribosomal protein S20)
- RPS21 (ribosomal protein S21)
- RPS23 (ribosomal protein S23)
- RPS24 (ribosomal protein S24)
- RPS25 (ribosomal protein S25)
- RPS26 (ribosomal protein S26)
- RPS27 (ribosomal protein S27)
- RPS27A (ribosomal protein S27a)
- RPS28 (ribosomal protein S28)
- RPS29 (ribosomal protein S29)
- RPS3 (ribosomal protein S3)
- RPS3A (ribosomal protein S3A)
- RPS4X (ribosomal protein S4 X-linked)
- RPS4Y1 (ribosomal protein S4 Y-linked 1)
- RPS5 (ribosomal protein S5)
- RPS6 (ribosomal protein S6)
- RPS7 (ribosomal protein S7)
- RPS8 (ribosomal protein S8)
- RPS9 (ribosomal protein S9)
- RPSA (ribosomal protein SA)
- UBA52 (ubiquitin A-52 residue ribosomal protein fusion product 1)
